Organism: Homo sapiens
Source: ChEA3 tissue library, cervix
Content: genes co-expressed with the factor in samples of this tissue

Co-expressed genes (300):
AF238380.8, MSANTD2P1, XXYAC-YR12DB5.1, DUX4L31, RP11-670N15.2, CCNHP1, VN1R70P, CTC-320C6.1, CTD-2011G17.1, MRGPRX1, ACTRT2, POU5F1P2, SAGE3P, AC130464.1, BMP6P1, MLECP1, MTATP6P23, MTND1P35, REXO1L3P, RP1-73A14.2, RP11-163O19.11, RP11-403N16.5, RP5-945F2.1, TAAR2, AC106901.1,
RP11-265D19.7, CNN2P3, ARAFP2, OR6C2, FMO8P, RP4-604G5.3, RP11-362I1.2, ACTRT1, OR1L1, L34079.2, XXYAC-YM21GA2.1, RP11-15D14.1, FAM166AP1, FRMD8P1, FLYWCH1P1, OR56B3P, CYP11B2, AC138647.1, SLC25A1P3, CTC-523E23.10, HSPD1P14, RP11-509P12.1, GAPDHP57, RP11-321E2.5, NPVF,
RP11-307N16.7, NAP1L1P2, RP4-614C10.5, RP11-308N19.5, CTD-2132H18.5, CTB-14A14.1, MAGEB18, LAPTM4BP2, RP11-64C12.7, HNF4GP1, CTB-179I1.2, RP11-550I15.1, WIZP1, RPL35AP21, TAS2R41, RSL24D1P2, MTND2P17, RP11-18M17.1, RSU1P1, OR7G2, MROH4P, BCL2L12P1, RP11-160H12.3, AC004069.1, FATE1,
FAM166AP3, RP11-768G7.1, TECTB, H2BP6, RP11-12D5.5, RP11-438O11.1, TMIGD1, PDCD5P2, TPM3P2, AC110754.3, HSPD1P8, RP11-274J2.1, EIF3KP2, RP11-184C23.1, GOLGA2P1, MTND5P16, CTD-2516K3.3, CCDC70, FAUP2, KLK3, NDUFA3P6, ACTR3P3, LCE1B, RPS15P9, RP11-701B6.1,
RP11-277I20.3, KRT28, RBMX2P1, PIP5K1P2, RP6-186E3.1, RP11-271K11.1, DNM1P31, RP11-169D4.4, INSL5, PEBP1P3, CLNS1AP1, OR51B2, GOLGA8F, PAGE5, RP11-433P17.1, SPO11, RP11-510I6.2, RP11-435P24.2, POLD2P1, SALL4P1, ABCC12, AC006427.2, PTTG2, IGHV3-42, RPL31P15,
CTD-2224J9.7, NT5CP1, CTD-3214H19.16, HDGFL1, OR13A1, SALL4P7, AHSP, RP11-369G6.2, ACTL7B, CTD-2269E23.2, AP002414.1, TXNP2, DAQB-143M3.10, MYOZ1, CTD-2022H16.3, TFDP3, RPLP2P1, AC079112.1, ELOCP2, TUBB8P11, KRT8P1, RP11-193H5.7, HIGD1AP14, RP11-1148O4.1, PMPCAP1,
LLFOS-48D6.2, DGAT2L6, XTBD1P1, RP11-6F2.3, XRCC6P3, AC092642.1, RP11-306I1.1, GAPDHP23, AC011530.4, SBF1P1, RCC2P1, SPATA31D5P, MTRF1LP1, POU3F4, RP11-114F3.2, MTND2P13, CACNG3, RP11-416N13.1, YIPF7, KRT8P21, RWDD4P2, GOLGA2P6, HSPD1P9, IMMTP1, ABCC11,
AVPR1B, RPL7AP3, RP11-831H9.11, AC009299.5, RP1-232L24.4, RP11-6K23.1, DUX4L27, TUBB8P5, KCNK13, MTCO2P16, TMX2-CTNND1, NR1I2, IGLL1, GVINP2, DENND10P1, RP11-317N8.4, CCNL2P1, CTD-2410N18.5, IL13, CTD-2515C13.1, OSTCP5, AP000275.64, CCDC116, BRD9P2, XPO6P1,
LEFTY1, DDX55P1, TUFMP1, SDHDP2, RTP2, RP11-690C23.4, PABPC1P2, RPS2P39, RPL37P1, RP11-471L13.3, RP11-430H12.2, UGT1A2P, PEBP4, CXorf58, NHP2P2, AC009065.1, WI2-2118C23.2, YBX3P1, CROCCP1, RP11-815J4.7, BFSP2, CALCA, SUDS3P1, RP1-101G11.2, RP11-346C16.2,
EGLN1P1, EEF1GP3, RPS3AP9, RPL23AP57, RHOT1P3, SLC25A6P2, SRIP3, CCDC169-SOHLH2, AC068137.13, XRCC6P5, GAPDHP64, CTD-2192J16.24, SP8, RP11-267M23.6, CTD-2515H24.1, RP11-550C4.4, RP11-77K12.7, GHC-210E9.2, RPL18AP3, KRT18P43, RPL19P18, PEBP1P2, EIF4BP9, RXFP2, RP4-575N6.2,
RP11-352E6.2, PPP1R8P1, SLC25A5P4, NPM1P11, URGCP-MRPS24, RP11-571M6.15, MRRFP1, TUBB8P2, USP2, RP3-340B19.5, NHLH1, AC073109.2, RPL27AP, RP5-1121H13.1, H3P44, SUPT4H1P1, MT-ND4, RP11-1O7.1, CTC-505O3.1, RNF148, RPL38, TM4SF4, GOLGA8G, GALR3, ZSCAN10,
GAPDHP37, EEF1E1P1, RP1-179P9.3, RP11-24M17.3, RP11-540D14.8, AC116050.1, FEN1P1, KRT18P1, NKX2-8, RP3-486I3.4, AC003006.7, PRELID1P1, IMPDH1P10, RP1-169K13.3, AC005077.7, RP11-597A11.4, MKRN4P, RP11-468E2.6, RPS16P9, ANKRD26P3, RP11-474G23.1, ADAM21P1, RP11-90H3.1, RP11-16E18.1, RTP1

Transcription factor: ANHX (anomalous homeobox)
